Organism: Mus musculus
Source: singleCellBase
Tissue: Pituitary glands

Markers, PMID 30335147 (1):
- Nkx2-1 (NK2 homeobox 1)

Cell type: Posterior pituitary, Pituitary glands
Papers: Single-Cell RNA Sequencing Reveals Novel Markers of Male Pituitary Stem Cells and Hormone-Producing Cell Types
